# pyruvate metabolic process

Organism: Homo sapiens
Source: Harmonizome dataset GO Biological Process Annotations 2015
Set type: biological process

The chemical reactions and pathways involving pyruvate, 2-oxopropanoate. (Gene Ontology, GO_0006090)

Genes (68):
GCK GAPDH HOGA1 LDHA HK2 PDK3 PDHA2 ME3 TPI1 SLC16A1 PDP1 PFKFB1 PGK1 ALDOC PDHB PDK2 SLC16A3 PGAM1 PFKFB3 HTT HKDC1 GPI PGM1 SLC16A8 DHTKD1
SDS GAPDHS PKM PDK1 ALDOB MPC2 PC PFKL ENO1 MPC1 LDHC PFKP PKLR PGAM2 PCK1 DLD ENO2 HK3 PPP2R5D AGXT BPGM PFKFB2 PDK4 PDPR HK1
BSG PDHX PDHA1 DLAT ACOT12 ENO3 SRR OGDHL PDP2 LDHB PCK2 PGK2 PFKFB4 PGAM4 OGDH PFKM ALDOA ADPGK

Link: http://amigo.geneontology.org/amigo/term/GO:0006090
